Organism: Homo sapiens
Source: ChEA3 tissue library, hematopoietic
Content: genes co-expressed with the factor in samples of this tissue

Co-expressed genes (300):
KLF4P1 HNRNPCL2 DPPA3P3 VN1R38P RPS6P21 CTAGE10P RP11-359P18.6 RP11-19P22.6 EIF4BP5 TAS2R39 RP11-359P18.5 GYG1P2 GTF2IP8 RP11-815J4.5 BPIFA2 POLR3DP1 MYNN RP11-718M20.5 GAD1 OR7E41P DHX36 RPS23P1 DDX3P1 VN1R25P AF241726.2
CALCA CYP4F44P CLDN2 VN1R37P SNRPGP20 PSD2 RP11-1079J22.1 ANKRD18CP TMEM68 TGM7 RP11-162A12.3 ANO7 RP5-867C24.1 WDR75 RP11-488L18.3 VN1R40P RP3-522J7.5 ELOVL6 PHF3 RPS20P2 RP11-64C12.3 CTAGE16P PHC3 PTAR1 AP000925.2
HNRNPA1P10 RNF151 PHB1P18 MAP1LC3C CRACR2A CCDC144A CTC-575C13.4 AL590762.10 CHKB ANKRD36B RPL35AP3 RP11-55J15.2 KRABD5P1 PRAMEF33 CTB-158E9.2 IDI2 SLC38A11 RP5-875O13.7 LRRC74A INTS6L MACF1 AP000769.1 CTB-2L9.1 GOLGA6L22 CTB-85P21.1
SYT8 CTB-51E13.1 RPL7AP60 ASPHD1 RP11-312P21.2 PPP1R26P3 ZCCHC8 FEM1C ZMYM4 RP11-441M10.1 DUXAP3 NXPE1 INPP5F MAB21L3 RP11-570J4.1 S100Z TULP2 TRBV10-2 KCTD9P1 PPATP1 PIK3R1 AC108448.2 ESPNP RP11-536C10.11 RPS24P8
AADACL2 FSIP2 LCOR RP11-142C4.4 LINC01347 MTRNR2L9 PARP14 XRN1 RLBP1 ANKRD20A4P TTC12 RTEL1-TNFRSF6B KCNS2 MCC ACSM6 AC105399.2 OVCA2 GPRASP1 RP4-734P14.4 BLOC1S6 RRP8 RP11-56P9.10 SCOCP1 PRRC2C ASTN2
ZIC4 TBC1D8B KIF13B RAB9B CYSLTR2 TDRD5 STIM2 HSD17B7P1 MDN1 ZNF271P CCDC184 GUSBP6 TTLL5 RPS29P20 RP11-472I20.5 SOD2 TMEM52 TTC19 MRPS36P3 EXO5 NUDT3 RP11-744K17.8 RBM25 MOSPD1 FAM187B2P
OR13D1 RBM20 NDE1 CTNND1 TMPRSS12 FAM241A KPNA5 YIPF6 PHB1P19 RSPH3 VPS13C RPL7AP11 POLM KRT90P MYCBP2 SRD5A3 ANKAR AC005086.1 RP11-549L6.2 RP11-274B21.1 LINC00933 BTNL2 ANKRD36 TM2D1 RP1-95L4.4
TAS2R12P RP11-114M5.1 SYNJ2 ARFGEF1 RPS3AP15 SVIL CHD9 RP11-1094M14.8 RAC1P7 RIF1 ZNG1B PRDM15 DNAJB7 HSD17B7 TEDDM1 MARF1 GOLGA4 MIR1915HG RP11-124L9.2 SEC14L4 KIF13A AGO3 JADE3 VPS45 B3GAT1
RP11-730B22.1 RP11-15G8.1 SMG1 RP11-123C21.3 BUB1P1 SNX29P2 MED13 RP1-305G21.1 FTH1P9 SGPP2 BRCA1 HNRNPH1P1 FBXL2 GS1-466O4.2 NRIP2 TMEM45A AC005363.9 AIG1P1 ATP11B ANAPC4 LPP ZNF638 DEFA11P ITGA10 CTC-360J11.4
BRAF AKR1C7P EDA2R PDCL3P4 WDR72 RP11-1174L13.2 RPS12P15 AC073987.2 KCTD9P5 MAPK8 KRTAP19-10P NEU4 AC005040.3 AC009060.1 RP11-82K18.2 KB-1433G4.1 XXBAC-BPG181M17.5 WWOX ARL17B AC004076.7 SETX POLR1B CA14 CAPRIN2 RP1-76C18.1
MBD4 CTD-2538G9.3 SLC44A4 RP11-125F14.2 GJA6P SLC7A5P1 IGSF10 MATCAP2 AC108059.1 NEDD4 CDK14 RNF19BPX EXOC3L4 RP5-937E21.8 VPS13D FBXO42 MYOT SULT1B1 RBMS3 CEP43 RP11-749H20.3 CCNT1 PRKAB1 ZNF180 YRDCP2
ARHGEF6 SNURF ARHGEF9 RP11-234A1.1 OGT ERG IGFL1P1 RP11-313M3.1 PDS5A CLPS PRP4K TCF23 RP11-313H3.1 FBXL20 DEFB115 RP11-672A2.7 ZBTB37 SMG1P1 AL596220.1 HIPK3 RP1-305B16.3 MPPED2 BOD1L1 SDR42E1 TAS2R4

Transcription factor: ASH1L (ASH1 like histone lysine methyltransferase)
